negative regulation of glycogen catabolic process
Drosophila melanogaster, Gene Ontology annotations

Any process that stops, prevents, or reduces the frequency, rate or extent of the chemical reactions and pathways resulting in the breakdown of glycogen.

Identifier: GO:0045818
Synonyms: down regulation of glycogen catabolic process; down-regulation of glycogen catabolic process; downregulation of glycogen catabolic process; negative regulation of glycogen breakdown; negative regulation of glycogen catabolism; negative regulation of glycogen degradation
Parent terms: is a regulation of glycogen catabolic process; is a negative regulation of catabolic process; is a negative regulation of glycogen metabolic process
Regulates: negatively regulates glycogen catabolic process
Aspect: biological process
Evidence codes: IDA direct assay; ISS sequence or structural similarity

Genes annotated directly (3):
- Gbs-70E (Glycogen binding subunit 70E): involved in, ISS
- Ilp2 (Insulin-like peptide 2): involved in, IDA PMID:29892262
- Gbs-76A (Glycogen binding subunit 76A): involved in, ISS
